Kynurenine 3-hydroxylase (KMO)
Therapeutic Target Database, clinical trial target

Gene: KMO
Synonyms: Kynurenine 3monooxygenase; Kynurenine 3-monooxygenase
Class: Paired donor oxygen oxidoreductase
EC number: EC 1.14.13.9
Function: Required for synthesis of quinolinic acid, a neurotoxic NMDA receptor antagonist and potential endogenous inhibitor of NMDA receptor signaling in axonal targeting, synaptogenesis and apoptosis during brain development. Quinolinic acid may also affect NMDA receptor signaling in pancreatic beta cells, osteoblasts, myocardial cells, and the gastrointestinal tract. Catalyzes the hydroxylation of L-kynurenine (L-Kyn) to form 3-hydroxy-L-kynurenine (L-3OHKyn).

Drugs by highest clinical status
Phase 1: GSK065
Patented: Isoxazoles and isoxazoline derivative 2 (inhibitor); Aryl pyrimidine derivative 7 (inhibitor); Isoxazoles and isoxazoline derivative 1 (inhibitor); Aryl pyrimidine derivative 2 (inhibitor); Cyclopropane 1-carboxylic acid derivative 6 (inhibitor); PMID27172114-Compound-47 (inhibitor); Isoxazoles and isoxazoline derivative 4 (inhibitor); Cyclopropane 1-carboxylic acid derivative 2 (inhibitor); Cyclopropane 1-carboxylic acid derivative 9 (inhibitor); Cyclopropane 1-carboxylic acid derivative 10 (inhibitor); Cyclopropane 1-carboxylic acid derivative 3 (inhibitor); Cyclopropane 1-carboxylic acid derivative 4 (inhibitor); Benzene sulfonamide derivative 5 (inhibitor); Aryl pyrimidine derivative 4 (inhibitor); Benzene sulfonamide derivative 6 (inhibitor); Cyclopropane 1-carboxylic acid derivative 7 (inhibitor); Cyclopropane 1-carboxylic acid derivative 8 (inhibitor); Pyrimidine benzenesulfonamide derivative 3 (inhibitor); Benzene sulfonamide derivative 3 (inhibitor); Cyclopropane 1-carboxylic acid derivative 1 (inhibitor); Isoxazoles and isoxazoline derivative 5 (inhibitor); Benzene sulfonamide derivative 7 (inhibitor); Pyrimidine benzenesulfonamide derivative 2 (inhibitor); Benzene sulfonamide derivative 2 (inhibitor); Pyrimidine benzenesulfonamide derivative 1 (inhibitor); Isoxazoles and isoxazoline derivative 3 (inhibitor); Aryl pyrimidine derivative 9 (inhibitor); Cyclopropane 1-carboxylic acid derivative 5 (inhibitor); Benzene sulfonamide derivative 4 (inhibitor); Isoxazoles and isoxazoline derivative 6 (inhibitor); PMID27172114-Compound-49 (inhibitor); Aryl pyrimidine derivative 6 (inhibitor); Aryl pyrimidine derivative 5 (inhibitor); Aryl pyrimidine derivative 3 (inhibitor); Benzene sulfonamide derivative 1 (inhibitor); Aryl pyrimidine derivative 8 (inhibitor)
Preclinical: GSK180; Ro 61-8048; UPF-648; CHDI-340246; GSK366
